cholesteatoma
Danio rerio, Alliance of Genome Resources disease annotations

A keratosis that is characterized by keratinizing squamous epithelium located in middle ear and/or mastoid, subepithelial connective tissue and by the progressive accumulation of keratin debris with or without surrounding inflammatory reaction.

Identifier: DOID:869
Synonyms: cholesteatomas
Parent terms: is a keratosis
Child terms with annotated genes: cholesteatoma of middle ear (16)
Evidence codes: IEA electronic annotation

Associated genes (11):
- hgfa (hepatocyte growth factor a): marker via orthology, IEA based on HGF (Hsa)
- vegfaa (vascular endothelial growth factor Aa): marker via orthology, IEA based on VEGFA (Hsa)
- hgfb (hepatocyte growth factor b): marker via orthology, IEA based on HGF (Hsa)
- stat4 (signal transducer and activator of transcription 4): marker via orthology, IEA based on STAT4 (Hsa)
- il1b (interleukin 1, beta): marker via orthology, IEA based on IL1B (Hsa)
- tlr4ba (toll-like receptor 4b, duplicate a): marker via orthology, IEA based on TLR4 (Hsa)
- tlr2 (toll-like receptor 2): marker via orthology, IEA based on TLR2 (Hsa)
- vegfab (vascular endothelial growth factor Ab): marker via orthology, IEA based on VEGFA (Hsa)
- cdkn1a (cyclin dependent kinase inhibitor 1A): marker via orthology, IEA based on CDKN1A (Hsa)
- mmp9 (matrix metallopeptidase 9): marker via orthology, IEA based on MMP9 (Hsa)
- mmp2 (matrix metallopeptidase 2): marker via orthology, IEA based on MMP2 (Hsa)

Further genes annotated to more specific terms (9):
fgf2, hif1aa, hif1ab, icam3, il6, rela, tnfa, tnfb, tp53
